L-ascorbic acid metabolic process
Gallus gallus, Gene Ontology annotations

The chemical reactions and pathways involving L-ascorbic acid, (2R)-2-[(1S)-1,2-dihydroxyethyl]-4-hydroxy-5-oxo-2,5-dihydrofuran-3-olate; L-ascorbic acid is vitamin C and has co-factor and anti-oxidant activities in many species.

Identifier: GO:0019852
Synonyms: ascorbate metabolic process; ascorbate metabolism; L-ascorbic acid metabolism; vitamin C metabolic process; vitamin C metabolism
Parent terms: is a monosaccharide metabolic process; is a carboxylic acid metabolic process; is a lactone metabolic process
Child terms with annotated genes: L-ascorbic acid biosynthetic process (3)
Aspect: biological process
Evidence codes: IEA electronic annotation

Genes annotated directly (1):
- GSTO2 (glutathione S-transferase omega 2): involved in, IEA

Further genes annotated to more specific terms (3):
HAGH, LOC770996, RGN
